X5C3Z9 (part 3 of 4)
Homo sapiens, GTRD 20.06

Method: at least one ChIP-seq meta-cluster of the factor in the promoter, -1000 to +100 bp from the transcription start site

Bound genes, continued:
HSPG2, HSPH1, HTATSF1, HTD2, HTR3D, HTR5A, HTR6, HTR7P1, HTRA2, HTT, HTT-AS, HUS1, HUWE1, HVCN1, HYAL1, HYAL2, HYAL3, HYCC2, HYKK, HYLS1, HYOU1, HYPK, IAH1, IARS1, IARS2,
IBA57, IBA57-DT, IBTK, ICA1L, ICAM1, ICAM2, ICAM3, ICE2, ICMT, ICMT-DT, ID2, IDE, IDH1, IDH1-AS1, IDH2, IDH3B, IDH3G, IDI1, IDO1, IDUA, IER2, IER5L, IFFO2, IFI16, IFI27L1,
IFI30, IFI35, IFI6, IFIH1, IFITM1, IFITM2, IFITM3, IFNGR2, IFRD1, IFRD2, IFT122, IFT140, IFT172, IFT20, IFT25, IFT27, IFT38, IFT43, IFT46, IFT52, IFT54, IFT56, IFT74, IFT74-AS1, IFT80,
IFT81, IGBP1, IGDCC4, IGF1, IGF1R, IGF2BP1, IGF2BP3, IGFBP2, IGFBP6, IGFBP7, IGFLR1, IGHD1-20, IGHD4-11, IGHM, IGHV1-58, IGHV1-67, IGHV3-11, IGHV3-33-2, IGHVIII-2-1, IGKC, IGKJ1, IGKJ2, IGKJ3, IGKJ4, IGKV2-30,
IGLV1-44, IGLV2-23, IGLV3-21, IGLV4-69, IGSF9, IGSF9B, IKBKB, IKBKB-DT, IKBKE, IKBKG, IKZF2, IKZF4, IKZF5, IL10RA, IL10RB, IL12B, IL12RB1, IL12RB2, IL13RA1, IL16, IL17RA, IL17RB, IL17RC, IL17RD, IL18R1,
IL18RAP, IL1R1, IL1R2, IL1RAP, IL23A, IL2RB, IL31, IL32, IL34, IL3RA, IL4I1, IL4R, IL5, IL5RA, IL6R, IL9R, ILF2, ILF3, ILF3-DT, ILK, ILKAP, ILRUN, ILRUN-AS1, IMMP1L, IMMT,
IMP4, IMPA1, IMPA2, IMPACT, IMPDH1, IMPDH2, INAFM1, INAVA, INCA1, INCENP, ING1, ING2, ING2-DT, ING3, ING5, INGX, INHBA, INKA2, INKA2-AS1, INO80B, INO80B-WBP1, INO80D, INPP4A, INPP4B, INPP5B,
INPP5F, INPPL1, INSIG1, INSIG2, INSL5, INSR, INTS1, INTS10, INTS12, INTS13, INTS14, INTS2, INTS3, INTS4, INTS5, INTS6-AS1, INTS7, INTS8, INTS9, IP6K1, IP6K2, IPCEF1, IPMK, IPO11, IPO13,
IPO4, IPO5, IPO9-AS1, IPPK, IQANK1, IQCE, IQCF6, IQCH, IQCH-AS1, IQCK, IQCN, IQGAP1, IQGAP2, IQSEC1, IQUB, IRAG1-AS1, IRAK1BP1, IRAK3, IREB2, IRF1, IRF2, IRF2-DT, IRF2BP1, IRF2BPL, IRF3,
IRF5, IRF7, IRF8, IRF9, IRGQ, IRS2, IRS4, ISCA1, ISCA2, ISG15, ISG20, ISG20L2, ISLR2, ISLR2-AS1, ISOC1, ISOC2, IST1, ISY1, ISY1-RAB43, ISYNA1, ITFG2, ITFG2-AS1, ITGA2B, ITGA3, ITGA4,
ITGA5, ITGA6, ITGA7, ITGA9-AS1, ITGAE, ITGAL, ITGAM, ITGAV, ITGAX, ITGB1, ITGB1-DT, ITGB1BP1, ITGB2, ITGB3BP, ITGB4, ITGB5, ITGB6, ITGB7, ITGB8, ITIH4-AS1, ITM2A, ITM2C, ITPKB, ITPKB-IT1, ITPR1,
ITPR1-DT, ITPR2, ITPRID2, ITPRIP, ITSN1, ITSN2, IVD, IVNS1ABP, IWS1, IZUMO4, JADE1, JADE2, JADE3, JAK1, JAM3, JARID2, JARID2-AS1, JCAD, JHY, JKAMP, JMJD1C, JMJD4, JMJD7, JMJD7-PLA2G4B, JMJD8,
JMY, JOSD1, JOSD2, JPT1, JPT2, JPX, JRKL, JSRP1, JTB, JTB-DT, JUNB, JUND, JUP, KALRN, KANK1, KANK2, KANK3, KANK4, KANSL2, KANSL3, KANTR, KARS1, KAT14, KAT2A, KAT2B,
KAT5, KAT6A, KAT6B, KAT7, KAT8, KATNA1, KATNAL1, KATNB1, KATNBL1, KATNIP, KAZALD1, KAZALD1-DT, KBTBD11-OT1, KBTBD2, KBTBD3, KBTBD4, KBTBD6, KBTBD6-DT, KBTBD7, KBTBD8, KC877392.1, KCNA2, KCNAB2, KCNAB3, KCNB1,
KCNC3, KCNC4, KCNE3, KCNG3, KCNH1, KCNH2, KCNH4, KCNIP2, KCNIP2-AS1, KCNJ10, KCNJ11, KCNJ2, KCNJ2-AS1, KCNJ4, KCNK2, KCNK7, KCNMB2, KCNMB4, KCNN3, KCNN4, KCNQ1, KCNQ2, KCNQ4, KCNT1, KCTD1,
KCTD10, KCTD13, KCTD15, KCTD16, KCTD17, KCTD18, KCTD2, KCTD21-AS1, KCTD5, KCTD7, KCTD8, KCTD9, KDELR2, KDM2A, KDM2B, KDM3A, KDM3B, KDM4A, KDM4B, KDM4C, KDM4D, KDM5A, KDM6A, KDM6B, KDM7A,
KDM7A-DT, KDM8, KEAP1, KHDC1, KHDC1L, KHDC4, KHDRBS1, KHDRBS3, KHNYN, KHSRP, KIAA0319L, KIAA0513, KIAA0586, KIAA0753, KIAA0825, KIAA0930, KIAA1191, KIAA1328, KIAA1549, KIAA1586, KIAA1614, KIAA1671, KIAA1958, KICS2, KIDINS220,
KIF13B, KIF14, KIF16B, KIF18B, KIF19, KIF1B, KIF1C, KIF20A, KIF20B, KIF23, KIF23-AS1, KIF25, KIF26A, KIF2A, KIF2C, KIF3A, KIF3B, KIF5C, KIF9, KIFC3, KIN, KIR2DL4, KIRREL2, KIRREL3, KISS1R,
KIZ, KLC1, KLC3, KLF10, KLF11, KLF13, KLF16, KLF2, KLF2-DT, KLF4, KLF5, KLF6, KLHDC1, KLHDC10, KLHDC2, KLHDC3, KLHDC4, KLHDC8B, KLHL11, KLHL18, KLHL2, KLHL20, KLHL21, KLHL22, KLHL24,
KLHL25, KLHL26, KLHL28, KLHL3, KLHL32, KLHL34, KLHL35, KLHL36, KLHL42, KLHL5, KLHL6, KLHL8, KLHL9, KLRG1, KLRG2, KMT2A, KMT2B, KMT2C, KMT2D, KMT5A, KMT5C, KNTC1, KPNA1, KPNA2, KPNA2P1,
KPNA3, KPNA4, KPNA5, KPNB1, KPNB1-DT, KPTN, KRABD2, KRABD3, KRABD5, KRAS, KRCC1, KREMEN1, KREMEN2, KRIT1, KRT17P3, KRT18P68, KRT33B, KRT42P, KRT5, KRT7, KRT8, KRT8P12, KRTAP10-5, KRTAP12-3, KRTAP2-4,
KRTAP21-2, KRTCAP2, KRTCAP3, KSR1, KSR2, KTI12, KTN1, KTN1-AS1, KXD1, KYAT1, L2HGDH, L3HYPDH, L3MBTL1, L3MBTL2, LACC1, LACTB, LACTB2, LACTB2-AS1, LAIR1, LAMC1, LAMC3, LAMP1, LAMTOR1, LAMTOR2, LAMTOR4,
LAMTOR5, LAMTOR5-AS1, LANCL2, LAP3, LAPTM4A, LAPTM5, LARGE2, LARP1, LARP1B, LARP4, LARP4B, LARP4B-DT, LARP7, LARS1, LARS2, LATS1, LATS2, LAX1, LBHD1, LCA5L, LCE1E, LCK, LCMT2, LCN6, LCN8,
LCOR, LCORL, LCP1, LCP2, LCT-AS1, LDAH, LDHB, LDLR, LDLRAD4, LEF1-AS1, LEKR1, LEMD2, LEMD3, LENG8, LENG8-AS1, LENG9, LEO1, LEPR, LEPROT, LEPROTL1, LERFS, LETM1, LETM2, LETMD1, LFNG,
LGALS12, LGALS4, LGALS8, LGALS9C, LGI4, LGR6, LHB, LHFPL2, LHPP, LHX3, LHX9, LIAT1, LIG1, LIG3, LIG4, LILRA1, LILRA4, LIMA1, LIMD1, LIMD2, LIMK1, LIMS1, LIMS2, LIN28B-AS1, LIN37,
LIN54, LIN7B, LIN9, LINC-PINT, LINC00173, LINC00229, LINC00240, LINC00243, LINC00327, LINC00328-2P, LINC00373, LINC00466, LINC00467, LINC00471, LINC00472, LINC00507, LINC00523, LINC00539, LINC00552, LINC00574, LINC00612, LINC00626, LINC00642, LINC00661, LINC00662,
LINC00847, LINC00861, LINC00863, LINC00869, LINC00877, LINC00879, LINC00881, LINC00886, LINC00896, LINC00917, LINC00926, LINC00933, LINC01010, LINC01011, LINC01013, LINC01018, LINC01097, LINC01121, LINC01128, LINC01144, LINC01159, LINC01209, LINC01215, LINC01216, LINC01270,
LINC01275, LINC01278, LINC01315, LINC01347, LINC01353, LINC01356, LINC01359, LINC01366, LINC01409, LINC01433, LINC01451, LINC01455, LINC01460, LINC01485, LINC01494, LINC01547, LINC01600, LINC01605, LINC01623, LINC01635, LINC01679, LINC01686, LINC01770, LINC01816, LINC01825,
LINC01833, LINC01849, LINC01864, LINC01929, LINC01962, LINC01970, LINC02018, LINC02028, LINC02033, LINC02160, LINC02166, LINC02175, LINC02202, LINC02236, LINC02285, LINC02288, LINC02321, LINC02324, LINC02328, LINC02356, LINC02360, LINC02371, LINC02395, LINC02404, LINC02453,
LINC02482, LINC02498, LINC02501, LINC02579, LINC02608, LINC02610, LINC02611, LINC02614, LINC02642, LINC02681, LINC02688, LINC02709, LINC02731, LINC02774, LINC02777, LINC02809, LINC02817, LINC02851, LINC02863, LINC02875, LINC02889, LINC02891, LINC02901, LINC02906, LINC02941,
LINC02954, LINC02980, LINC02981, LINC02985, LINC02987, LINC03002, LINC03009, LINC03011, LINC03014, LINC03015, LINC03040, LINC03062, LINC03078, LINC03143, LINGO1, LIPA, LIPC, LIPE, LIPH, LIPT1, LITATS1, LLGL1, LLGL2, LLPH, LLPH-DT,
LMAN1, LMAN1L, LMAN2, LMAN2L, LMBR1L, LMBRD1, LMBRD2, LMCD1, LMF1, LMF2, LMLN, LMNA, LMNB1, LMNB1-DT, LMNTD2, LMO2, LMO4, LMTK1, LMTK2, LNCATV, LNCOC1, LNP1, LNPK, LNX1, LNX2,
LOC100130177, LOC100130357, LOC100130548, LOC100130612, LOC100131041, LOC100288146, LOC100288637, LOC100288683, LOC100289230, LOC100418961, LOC100421173, LOC100421513, LOC100422639, LOC100505942, LOC100506235, LOC100507053, LOC100507250, LOC100533708, LOC100652758, LOC100996437, LOC101927018, LOC101927344, LOC101927572, LOC101927588, LOC101927661,
LOC101927687, LOC101927702, LOC101928053, LOC101928965, LOC101929270, LOC101929408, LOC101929494, LOC101929536, LOC101929609, LOC101929698, LOC102723324, LOC102723701, LOC102724877, LOC105369147, LOC105369306, LOC105369728, LOC105370532, LOC105370921, LOC105371062, LOC105371083, LOC105371240, LOC105371279, LOC105371430, LOC105371574, LOC105371773,
LOC105371824, LOC105371899, LOC105372295, LOC105372430, LOC105372480, LOC105372710, LOC105372725, LOC105373100, LOC105373346, LOC105374796, LOC105374971, LOC105375115, LOC105375903, LOC105375924, LOC105376892, LOC105377205, LOC105379311, LOC107984643, LOC107984948, LOC107985532, LOC107986178, LOC117779438, LOC122526780, LOC124900193, LOC124900246,
LOC124900275, LOC124900284, LOC124900372, LOC124900375, LOC124900414, LOC124900430, LOC124900558, LOC124901355, LOC124901405, LOC124902108, LOC124902280, LOC124902453, LOC124902694, LOC124902769, LOC124902815, LOC124903031, LOC124903629, LOC124903667, LOC124903852, LOC124903931, LOC124904048, LOC124904154, LOC124904478, LOC124904535, LOC124904542,
LOC124904613, LOC124904631, LOC124904695, LOC124904795, LOC124904890, LOC124905134, LOC124905258, LOC124906141, LOC124906145, LOC124906209, LOC124906712, LOC124906892, LOC124907725, LOC127814295, LOC196469, LOC375196, LOC388282, LOC400622, LOC400627, LOC646548, LOC646665, LONP1, LONP2, LONRF1, LOXHD1,
LOXL2-AS1, LOXL3, LPAR5, LPCAT1, LPCAT3, LPIN1, LPIN2, LPXN, LRATD1, LRATD2, LRCH1, LRCH4, LRFN2, LRIF1, LRP1, LRP10, LRP11, LRP2BP, LRP3, LRP6, LRP8, LRPAP1, LRPPRC, LRRC14, LRRC14B,
LRRC2, LRRC20, LRRC23, LRRC27, LRRC28, LRRC3, LRRC3-DT, LRRC32, LRRC36, LRRC37A3, LRRC37A6P, LRRC37B, LRRC40, LRRC41, LRRC42, LRRC45, LRRC47, LRRC51, LRRC56, LRRC63, LRRC7-AS1, LRRC70, LRRC71, LRRC74B, LRRC75B,
LRRC8A, LRRC8B, LRRC8C, LRRC8D, LRRFIP2, LRRIQ4, LRTM2, LRWD1, LSG1, LSM1, LSM10, LSM11, LSM14A, LSM14B, LSM2, LSM4, LSM5, LSM7, LSM8, LSMEM1, LSP1, LSR, LSS, LST1, LTA,
LTAP1, LTB, LTB4R, LTBP1, LTBP3, LTBP4, LTBR, LTK, LTO1, LTV1, LUC7L, LUC7L3, LUZP1, LXN, LY6G5C, LY75, LY75-CD302, LY86-AS1, LY9, LYAR, LYL1, LYN, LYPD5, LYPLA1, LYPLA2,
LYPLAL1, LYPLAL1-DT, LYRM1, LYRM4, LYRM9, LYSET, LYSMD1, LYSMD2, LYSMD4, LYVE1, LZIC, LZTFL1, LZTR1, LZTS2, M6PR, MACF1, MACIR, MACO1, MACROD1, MAD2L1, MAD2L1BP, MADCAM1, MADD, MAEA, MAFG,
MAFK, MAGEA11, MAGEF1, MAGI1, MAGI2-AS3, MAGOH, MAGOH-DT, MAGOHB, MAK, MAK16, MALAT1, MALRD1-AS1, MALT1, MAML2, MAML3, MAN1B1, MAN1B1-DT, MAN1C1, MAN2A2, MANEA, MANEA-DT, MANEAL, MANSC1, MAOA, MAP1A,
MAP1LC3B, MAP1LC3B2, MAP1S, MAP2K2, MAP2K3, MAP2K4P1, MAP2K5, MAP2K5-DT, MAP2K6, MAP2K7, MAP3K1, MAP3K10, MAP3K12, MAP3K14, MAP3K15, MAP3K2, MAP3K2-DT, MAP3K4, MAP3K5, MAP3K6, MAP4, MAP4K1, MAP4K2, MAP4K4, MAP4K5,
MAP6, MAP6D1, MAP7, MAP7D1, MAP7D2, MAP9, MAPDA, MAPK1, MAPK11, MAPK12, MAPK14, MAPK3, MAPK6, MAPK6-DT, MAPK8, MAPK8IP1, MAPK8IP2, MAPK9, MAPK9-DT, MAPKAP1, MAPKAPK2, MAPKAPK3, MAPKAPK5, MAPKAPK5-AS1, MAPRE2,
MAPT, MARCHF1, MARCHF2, MARCHF3, MARCHF4, MARCHF6, MARCHF6-DT, MARCHF7, MARCHF8, MARCKSL1, MARF1, MARK2P5, MARK3, MARK4, MARS1, MARVELD1, MAST1, MAST2, MAST3, MAST4, MASTL, MAT1A, MAT2A, MAT2B, MATCAP1,
MATK, MATN3, MATR3, MAU2, MAX, MAZ, MB21D2, MBD2, MBD3, MBD4, MBD6, MBIP, MBLAC2, MBNL1, MBNL3, MBOAT1, MBOAT7, MBP, MBTPS1, MC3R, MCAM, MCC, MCCC1, MCCC2, MCEE,
MCF2L, MCF2L2, MCFD2, MCL1, MCM10, MCM3, MCM3AP, MCM3AP-AS1, MCM4, MCM5, MCM6, MCM7, MCM8, MCM9, MCMBP, MCPH1, MCPH1-DT, MCRIP1, MCRIP2, MCRS1, MCTP1, MCTS2, MDC1, MDFIC, MDGA1,
MDGA2, MDH1B, MDH2, MDM2, MDM4, MDN1, ME2, ME3, MEA1, MEAF6, MECOM, MECR, MED1, MED10, MED11, MED13L, MED15, MED16, MED17, MED19, MED20, MED21, MED23, MED25, MED28,
MED28-DT, MED29, MED30, MED4, MED6, MED7, MED8, MED9, MEF2A, MEF2C, MEF2C-AS1, MEF2D, MEGF11, MEGF6, MEGF8, MEGF9, MEI1, MEIS1, MEIS2, MEIS3, MELK, MELTF, MELTF-AS1, MEMO1, MEN1,
MEOX2, MEPCE, MERTK, MESD, MEST, MET, METAP1D, METAP2, Metazoa_SRP, METRN, METRNL, METTL1, METTL13, METTL18, METTL21A, METTL22, METTL23, METTL25B, METTL26, METTL2B, METTL3, METTL4, METTL5, METTL6, METTL8,
MEX3A, MEX3D, MFAP1, MFAP3, MFF, MFF-DT, MFGE8, MFN2, MFNG, MFSD1, MFSD11, MFSD12, MFSD6, MFSD8, MGAT1, MGAT4A, MGAT4B, MGAT5, MGAT5B, MGC16275, MGLL, MGME1, MGRN1, MGST3, MIA2,
MIA2-AS1, MIA3, MIAT, MIB1, MIB2, MICA, MICAL1, MICAL2, MICAL3, MICALL2, MICB, MICOS10, MICOS10-DT, MICOS13, MICU1, MICU2, MICU3, MID1IP1, MIDN, MIEF1, MIEF2, MIEN1, MIER1, MIER2, MIGA1,
MIGA2, MIIP, MILIP, MIMS1, MINCR, MINDY2, MINDY2-DT, MINDY4, MINPP1, MIOS, MIPEPP3, MIR1-1HG, MIR1207, MIR124-1HG, MIR1250, MIR125A, MIR1268A, MIR1271, MIR1282, MIR1302-3, MIR130AHG, MIR132, MIR149, MIR153-1, MIR1538,
MIR15B, MIR16-2, MIR17HG, MIR193A, MIR199A1, MIR199B, MIR204, MIR208B, MIR2113HG, MIR212, MIR219B, MIR222, MIR223HG, MIR22HG, MIR23A, MIR27A, MIR301B, MIR3065, MIR30A, MIR3124, MIR3132, MIR3133, MIR3143, MIR3154, MIR3155A,
MIR3171, MIR3180-5, MIR3181, MIR3183, MIR3185, MIR3188, MIR3190, MIR3195, MIR3196, MIR320A, MIR33B, MIR3613, MIR3659HG, MIR3665, MIR3667HG, MIR3678, MIR3680-1, MIR3681HG, MIR3683, MIR3690, MIR378D2HG, MIR3907, MIR3913-1, MIR3928, MIR3936HG,
MIR3939, MIR4251, MIR4258, MIR4259, MIR4262, MIR4271, MIR4310, MIR4422HG, MIR4425, MIR4432, MIR4435-2HG, MIR4437, MIR4448, MIR4453HG, MIR4456, MIR4466, MIR4470, MIR4482, MIR4483, MIR4493, MIR4505, MIR4506, MIR4512, MIR4515, MIR4519,
MIR4522, MIR4531, MIR4638, MIR4648, MIR4659A, MIR4659B, MIR4664, MIR4665, MIR4672, MIR4674, MIR4701, MIR4710, MIR4727, MIR4728, MIR4734, MIR4743, MIR4744, MIR4754, MIR4757, MIR4766, MIR4777, MIR4795, MIR4999, MIR5087, MIR5091,
MIR5093, MIR5188, MIR548AL, MIR550B1, MIR5696, MIR570, MIR584, MIR6071, MIR6077, MIR6078, MIR6089, MIR609, MIR638, MIR6508, MIR657, MIR6781, MIR6788, MIR6801, MIR6813, MIR6816, MIR6871, MIR7-2, MIR7155, MIR7156, MIR744,
MIR762HG, MIR7849, MIR9-3HG, MIR942, MIRLET7A1, MIRLET7A1HG, MIRLET7E, MIRLET7F1, MIRLET7I, MIRLET7IHG, MIS12, MIS18A, MIS18BP1, MISO1, MISP, MISP3, MITD1, MITF, MKI67, MKLN1, MKLN1-AS, MKNK1, MKNK2, MKRN2, MKS1,
MLANA, MLC1, MLEC, MLF1, MLF1-DT, MLF2, MLH1, MLH3, MLLT1, MLLT10, MLLT11, MLLT3, MLXIP, MLYCD, MMACHC, MMADHC, MMADHC-DT, MME, MMEL1-AS1, MMGT1, MMP11, MMP15, MMP17, MMP2, MMP25,
MMP28, MMRN1, MMS19, MMS22L, MMUT, MN1, MNAT1, MNMIP1, MNS1, MNT, MOB1A, MOB2, MOB3A, MOB4, MOCOS, MOCS2, MOCS2-DT, MOK, MON1A, MON1B, MORC2, MORC3, MORC4, MORF4L1, MORF4L2,
MORN1, MORN2, MORN4, MOSPD2, MOSPD3, MOV10L1, MPDU1, MPDU1-AS1, MPEG1, MPHOSPH10, MPHOSPH8, MPHOSPH9, MPI, MPLKIP, MPND, MPO, MPP2, MPP3, MPPE1, MPRIP, MPST, MPV17, MPZ, MPZL1, MPZL3,
MR1, MREG, MRFAP1, MRFAP1L2, MRI1, MRM1, MRM3, MRNIP, MRNIP-DT, MROH1, MRPL1, MRPL12, MRPL13, MRPL14, MRPL15, MRPL17, MRPL18, MRPL19, MRPL20, MRPL20-AS1, MRPL22, MRPL24, MRPL27, MRPL3, MRPL30,
MRPL34, MRPL36, MRPL37, MRPL38, MRPL39, MRPL4, MRPL40, MRPL41, MRPL42, MRPL42P6, MRPL43, MRPL45, MRPL49, MRPL50, MRPL51, MRPL52, MRPL53, MRPL54, MRPL55, MRPL57P3, MRPL58, MRPS11, MRPS12, MRPS15, MRPS16,
MRPS18A, MRPS18B, MRPS2, MRPS21, MRPS22, MRPS23, MRPS24, MRPS25, MRPS26, MRPS27, MRPS30, MRPS30-DT, MRPS31, MRPS33, MRPS34, MRPS35, MRPS6, MRPS7, MRPS9, MRRF, MRS2, MRTFA, MRTFB, MSANTD1, MSANTD2,
MSANTD2-AS1, MSANTD3, MSANTD4, MSC-AS1, MSH3, MSH5, MSH5-SAPCD1, MSH6, MSI2, MSL1, MSL2, MSL3, MSMB, MSMO1, MSMP, MSN, MSRA, MSRB1, MST1, MST1R, MSTO1, MT-TP, MT2A, MTA1, MTA1-DT,
MTA3, MTAP, MTARC1, MTBP, MTCH1, MTCH2, MTCL1, MTCL2, MTCO1P5, MTCO3P12, MTCO3P2, MTCO3P45, MTCO3P5, MTCP1, MTCYBP13, MTCYBP16, MTDH, MTERF1, MTERF3, MTERF4, MTF1, MTF2, MTFR1, MTFR1L, MTG2,
MTHFD1, MTHFD1L, MTHFD2, MTHFR, MTHFS, MTIF2, MTLN, MTM1, MTMR11, MTMR14, MTMR2, MTMR3, MTMR8, MTNAP1, MTND3P25, MTND3P9, MTND4LP13, MTND4LP30, MTND5P11, MTO1, MTOR, MTPN, MTREX, MTRF1, MTRFR,
MTRR, MTSS1, MTTP, MTURN, MTX1, MUC1, MUC12-AS1, MUC17, MUL1, MUTYH, MVB12A, MVD, MVK, MX1, MXD1, MXD3, MXD4, MXI1, MXRA7, MXRA8, MYADM, MYB, MYBBP1A, MYBL1, MYBL2,
MYBPC3, MYCBP, MYCBP2, MYCBPAP, MYCL, MYD88, MYDGF, MYEF2, MYEOV, MYG1, MYH10, MYH6, MYH9, MYH9-DT, MYL11, MYL12A, MYL12B, MYL4, MYL6B, MYLK, MYLK3, MYNN, MYO15A, MYO15B, MYO18A,
MYO18B, MYO19, MYO1A, MYO1B, MYO1C, MYO1G, MYO3B-AS1, MYO5A, MYO5B, MYO5C, MYO7A, MYO7B, MYO9A, MYO9B, MYOM2, MYORG, MYOZ3, MYRF, MYRFL, MZF1, MZT1, MZT2A, MZT2B, N4BP2, N4BP2L1,
N4BP2L2, NAA10, NAA15, NAA20, NAA25, NAA30, NAA38, NAA40, NAA60, NAA80, NAAA, NAALADL2, NAB1, NAB2, NABP1, NACA, NACAD, NADK2, NAE1, NAF1, NAGK, NAGPA, NAGPA-AS1, NAIF1, NALT1,
NAMPT, NAMPT-AS1, NAP1L1, NAP1L4, NAPA, NAPB, NAPEPLD, NAPRT, NARF, NARF-AS2, NARS1, NARS2, NASP, NAT10, NAT14, NAT9, NAV2, NAXD, NAXE, NBAS, NBEA, NBEAL1, NBEAL2, NBN, NBPF1,
NBPF11, NBPF25P, NBR1, NCALD, NCAM1, NCAM1-AS2, NCAM2, NCAPD2, NCAPD3, NCAPG, NCAPH, NCBP1, NCBP2, NCBP2AS2, NCBP3, NCEH1, NCK1, NCK1-DT, NCKAP1L, NCKAP5L, NCLN, NCOA1, NCOA2, NCOA5, NCOA6,
NCOA7, NCOR1, NCOR2, NCR3, NDC80, NDE1, NDEL1, NDFIP2, NDFIP2-AS1, NDRG1, NDRG2, NDST2, NDUFA1, NDUFA10, NDUFA3, NDUFA6-DT, NDUFA7, NDUFA9, NDUFAF1, NDUFAF2P1, NDUFAF4, NDUFAF6, NDUFAF7, NDUFAF8, NDUFB1,
NDUFB10, NDUFB11, NDUFB2, NDUFB3, NDUFB4, NDUFB5, NDUFB6, NDUFB7, NDUFB8, NDUFB9, NDUFC1, NDUFS1, NDUFS2, NDUFS3, NDUFS4, NDUFS5P2, NDUFS6, NDUFS7, NDUFV2, NDUFV3, NEAT1, NECTIN1, NECTIN2, NEDD1, NEDD4,
NEDD8, NEDD8-MDP1, NEDD9, NEIL1, NEIL2, NEK2, NEK3, NEK4, NEK5, NEK6, NEK8, NEK9, NELFA, NELFB, NELFCD, NELFE, NEMF, NEMP1, NEPRO-AS1, NES, NET1, NEU1, NEU3, NEU4, NEURL1B,
NEURL3, NEURL4, NEUROD1, NEUROG2-AS1, NF2, NFASC, NFAT5, NFATC2IP, NFATC4, NFE2L1, NFE2L1-DT, NFE2L2, NFE4, NFIA, NFIB, NFIC, NFIX, NFKB2, NFKBIL1, NFKBIZ, NFS1, NFU1, NFX1, NFXL1, NFYB,
NGEF, NGFR, NGLY1, NGRN, NHEJ1, NHERF2, NHLRC1, NHLRC3, NHLRC4, NHP2, NHSL3, NIBAN1, NIBAN2, NIBAN3, NID2, NIF3L1, NIFK, NIFK-AS1, NIN, NINJ2, NINJ2-AS1, NINL, NIP7, NIPA2, NIPAL1,
NIPAL2, NIPAL3, NIPSNAP1, NIPSNAP2, NIPSNAP3A, NISCH, NIT1, NIT2, NKAIN1, NKAIN4, NKAP, NKAPD1, NKAPP1, NKD1, NKIRAS1, NKIRAS2, NKTR, NKX2-3, NKX2-5, NKX2-6, NKX6-2, NLE1, NLGN2, NLN, NLRC3,
NLRC5, NLRP1, NLRP3, NMB, NMD3, NME1, NME1-NME2, NME2, NME3, NME4, NME5, NME6, NMNAT1, NMRAL1, NMRK2, NMT1, NMUR1, NOA1, NOAZFP, NOB1, NOC2L, NOC4L, NOCT, NODAL, NOG,
NOL10, NOL11, NOL12, NOL3, NOL4L, NOL4L-DT, NOL7, NOL8, NOLC1, NOM1, NONO, NOP14, NOP16, NOP2, NOP53, NOP56, NOP58, NOP9, NOPCHAP1, NOS3, NOSIP, NOTCH1, NOTUM, NOVA2, NOXO1,
NPAS1, NPAS4, NPC1, NPC2, NPHP3, NPHP3-AS1, NPHP4, NPHS1, NPIPB2, NPL, NPM1, NPM2, NPM3, NPR1, NPR3, NPRL3, NPS, NPTX1, NPTXR, NPY5R, NQO2, NQO2-AS1, NR1D1, NR1D2, NR1H2,
NR1H3, NR1H4, NR2C1, NR2C2, NR2C2AP, NR2F6, NR3C1, NR4A1, NR4A3, NR5A2, NRARP, NRAS, NRAV, NRDC, NREP, NRF1, NRG4, NRIP1, NRIP3, NRIP3-DT, NRL, NRM, NRN1, NRN1L, NRP2,
NRROS, NRSN2, NRXN2, NSA2, NSD1, NSD2, NSD3, NSF, NSFL1C, NSL1, NSMAF, NSMCE1, NSMCE1-DT, NSMCE2, NSMCE3, NSMCE4A, NSMF, NSUN2, NSUN3, NSUN4, NSUN5, NSUN6, NT5C, NT5C2, NT5C3A,
NT5C3B, NT5DC3, NT5M, NTAN1, NTAQ1, NTHL1, NTMT1, NTN4, NTPCR, NTRK2, NUAK2, NUB1, NUBP1, NUBPL, NUCB1, NUCB1-AS1, NUCB2, NUCLEOLIN, NUDCD2, NUDT1, NUDT12, NUDT13, NUDT14, NUDT15, NUDT16L1,
NUDT16L2P, NUDT17, NUDT18, NUDT19, NUDT2, NUDT22, NUDT3, NUDT4, NUDT5, NUDT8, NUF2, NUFIP1, NUFIP2, NUMA1, NUMBL, NUP107, NUP155, NUP160, NUP188, NUP205, NUP210, NUP214, NUP35, NUP37, NUP42,
NUP43, NUP50, NUP50-DT, NUP54, NUP58, NUP62, NUP85, NUP88, NUP93-DT, NUS1, NUSAP1, NUTF2, NUTM2A-AS1, NXF1, NXN, NXPE1, NXPH3, NXT1, NXT2, NYAP1, OAF, OARD1, OAZ1, OBI1, OBSCN,
OBSL1, OCA2, OCEL1, OCIAD1, ODAD1, ODAD2, ODAD4, ODC1, ODF2, ODR4, OFD1, OGA, OGDH, OGDHL, OGFOD1, OGFOD3, OGFR, OGFRL1, OGG1, OIP5, OIT3, OLA1, OLFM2, OLFML2A, OLFML3,
OLIG1, OLMALINC, OMA1, ONECUT1, OPA1, OPA3, OPLAH, OPRL1, OPTC, OPTN, OR10A3, OR10P1, OR10V2P, OR1F2P, OR4X1, OR52K1, OR5BH1P, OR6C1, ORAI1, ORAI2, ORC1, ORC3, ORMDL2, ORMDL3, OS9,
OSBP, OSBPL10-AS1, OSBPL11, OSBPL1A, OSBPL3, OSBPL7, OSBPL8, OSBPL9, OSCAR, OSCP1, OSER1, OSER1-DT, OSGEP, OSGEPL1, OSGEPL1-AS1, OSGIN1, OSGIN2, OSM, OSMR, OSR2, OSTC, OSTM1, OTOP2, OTUD1, OTUD3,
OTUD4, OTUD5, OTULIN, OTULIN-DT, OTULINL, OTX1, OVAAL, OVCA2, OVOL1-AS1, OXA1L, OXA1L-DT, OXCT1, OXNAD1, OXR1, OXSM, OXTR, P2RX5, P2RX6, P2RY1, P2RY10, P2RY14, P2RY2, P2RY8, P3H1, P3H4,
P3R3URF, P3R3URF-PIK3R3, P4HA2, P4HA3-AS1, P4HB, PA2G4, PAAF1, PABIR2, PABIR3, PABPC1L, PABPC4, PABPC4-AS1, PABPC5-AS1, PABPN1, PACC1, PACRG, PACRGL, PACS1, PACS2, PACSIN1, PACSIN2, PADI2, PAF1, PAFAH1B1, PAFAH2,
PAH, PAICS, PAIP2, PAK1, PAK4, PALB2, PALD1, PALLD, PALM, PAM, PAM16, PAN2, PAN3, PANK1, PANK1-AS1, PANK2, PANK3, PANX1, PAOX, PAPLN, PAPOLA, PAPSS2, PAQR3, PAQR5, PARAIL,
PARD3B, PARD6B, PARG, PARGP1, PARK7, PARL, PARN, PARP1, PARP10, PARP11, PARP12, PARP15, PARP16, PARP2, PARP3, PARP4, PARP6, PARP9, PARPBP, PARVB, PARVG, PATJ, PATL2, PATZ1, PAX6,
PAX8, PAXBP1, PAXIP1, PAXIP1-DT, PBLD, PBRM1, PBX1, PBX3, PBX4, PC, PCARE, PCBD1, PCBD2, PCBP1, PCBP1-AS1, PCBP2, PCBP3, PCBP4, PCCB, PCDH1, PCDH10, PCDH10-DT, PCDH12, PCDH7, PCDHA11,
PCDHB5, PCDHGA11, PCDHGA6, PCED1B, PCED1B-AS1, PCGF1, PCGF2, PCGF3, PCGF3-AS1, PCGF6, PCID2, PCIF1, PCLAF, PCM1, PCMT1, PCMTD2, PCNAP4, PCNP, PCNT, PCNX1, PCOLCE, PCOLCE-AS1, PCOLCE2, PCSK4, PCSK5,
PCSK6, PCSK7, PCTP, PCYOX1, PCYOX1L, PCYT1A, PDAP1, PDCD10, PDCD2, PDCD5, PDCD6, PDCD6IP, PDCD7, PDCL, PDCL2, PDCL3, PDE11A, PDE2A, PDE2A-AS1, PDE3A, PDE3B, PDE4A, PDE4C, PDE4D, PDE4D-AS1,
PDE6B, PDE6D, PDE6G, PDE6H, PDE7A, PDE9A, PDE9A-AS1, PDGFA, PDGFA-DT, PDGFB, PDGFRB, PDHA1, PDHB, PDHX, PDIA3, PDIA4, PDIA5, PDIA6, PDK1, PDK2, PDK3, PDLIM1, PDLIM2, PDLIM5, PDP1,
PDPK1, PDPR, PDPR2P, PDS5A, PDS5B, PDXDC2P, PDXDC2P-NPIPB14P, PDXP, PDXP-DT, PDZD2, PDZD4, PDZD7, PDZD9, PEAK1, PEAK3, PEBP1, PECAM1, PECR, PEDS1, PEDS1-UBE2V1, PEF1, PELATON, PELI1, PELI2, PELP1,
PELP1-DT, PEMT, PEPD, PER1, PER2, PER3, PES1, PET100, PET117, PEX1, PEX10, PEX11A, PEX11B, PEX11G, PEX13, PEX16, PEX19, PEX2, PEX3, PEX5, PEX6, PEX7, PFAS, PFDN1, PFDN2,
PFDN4, PFDN6, PFKFB2, PFKFB3, PFKFB3-AS1, PFKL, PFKM, PFKP, PFN1, PFN3, PFN4, PGAM1, PGAM1P11, PGAM5, PGAP1, PGAP3, PGAP6, PGBD5, PGCKA1, PGD, PGGHG, PGGT1B, PGLS-DT, PGLYRP2, PGM1,
PGM2, PGM2L1, PGM3, PGP, PGS1, PHACTR2, PHAF1, PHAX, PHB1, PHC1, PHC3, PHETA1, PHF1, PHF10, PHF12, PHF13, PHF14, PHF19, PHF2, PHF20, PHF21A, PHF23, PHF3, PHF5A, PHF7,
PHF8, PHIP, PHKA2, PHKB, PHKG2, PHLDA3, PHLDB1, PHLDB3, PHLPP1, PHLPP2, PHOSPHO2, PHPT1, PHRF1, PHTF1, PHTF2, PHYH, PHYHD1, PHYKPL, PI16, PI4K2A, PI4K2B, PI4KB, PIAS1, PIAS2, PIAS3,
PIBF1, PICK1, PIDD1, PIERCE1, PIF1, PIGH, PIGK, PIGL, PIGO, PIGO-AS1, PIGQ, PIGT, PIGU, PIGW, PIGX, PIH1D1, PIH1D2, PIK3AP1, PIK3C2B, PIK3CD, PIK3CD-AS2, PIK3CG, PIK3IP1, PIK3R1, PIK3R2,
PIK3R3, PIK3R4, PIK3R5, PIK3R6, PILRA, PILRB, PIM1, PIMREG, PIN1, PIN1-DT, PINLYP, PINX1, PIP4K2B, PIP4P1, PIP4P2, PIP5K1B, PIPOX, PIR, PIRAT1, PISD, PITPNA, PITPNC1, PITPNM1, PITPNM2, PITPNM2-AS1,
PITRM1, PITX3, PIWIL2, PIWIL4, PJA1, PJA2, PKD1, PKD1L2, PKD1P6, PKD2, PKHD1, PKIG, PKM, PKN1, PKN2, PKN2-AS1, PKNOX1, PKP3, PKP4-AS1, PLA2G15, PLA2G2A, PLA2G4A, PLA2G4B, PLA2G4C, PLA2G4F,
PLAA, PLAC8, PLAGL2, PLAT, PLAU, PLAUR, PLB1, PLBD1, PLBD1-AS1, PLBD2, PLCB2, PLCB3, PLCD1, PLCD3, PLCD4, PLCG1, PLCG1-AS1, PLCH1, PLCL2, PLCXD1, PLCXD2, PLD3, PLD4, PLD5, PLD6,
PLEC, PLEK, PLEKHA3, PLEKHA5, PLEKHA6, PLEKHA7, PLEKHA8, PLEKHB1, PLEKHB2, PLEKHF1, PLEKHG4, PLEKHH1, PLEKHH3, PLEKHJ1, PLEKHM1, PLEKHM1P1, PLEKHM2, PLEKHM3, PLEKHO1, PLEKHO2, PLG, PLGRKT, PLIN2, PLIN3, PLIN5,
PLK1, PLK2, PLK3, PLLP, PLOD1, PLOD3, PLP2, PLPBP, PLPP1, PLPP2, PLPP3, PLPP5, PLPP6, PLPP7, PLPPR2, PLPPR3, PLRG1, PLS1, PLSCR1, PLSCR3, PLSCR4, PLTP, PLXDC1, PLXNA1, PLXNA2,
PLXNA4, PLXNB1, PLXNB3, PLXND1, PM20D1, PMAIP1, PMEL, PMEPA1, PMFBP1, PML, PMM1, PMP22, PMPCA, PMS2, PMS2CL, PMS2P3, PMS2P4, PMVK, PNCK, PNISR, PNKD, PNKP, PNMA6F, PNMA8C, PNMT,
PNN, PNO1, PNP, PNPLA2, PNPLA4, PNPLA6, PNPLA7, PNPLA8, PNPO, PNPT1, PNRC1, PNRC2, POC1A, PODNL1, POFUT1, POFUT2, POFUT3, POFUT4, POGK, POGLUT1, POGZ, POLA1, POLA2, POLB, POLD1,
POLD2, POLD3, POLDIP3, POLE, POLE2, POLE3, POLE4, POLG, POLG-DT, POLG2, POLH, POLI, POLK, POLL, POLM, POLN, POLR1B, POLR1C, POLR1F, POLR1G, POLR2B, POLR2D, POLR2F-AS1, POLR2H, POLR2I,
POLR2J, POLR2J3-UPK3BL2, POLR2K, POLR2L, POLR2M, POLR3A, POLR3C, POLR3D, POLR3E, POLR3F, POLR3G, POLR3H, POLR3K, POLRMT, POM121, POM121C, POM121L2, POMGNT1, POMP, POMT2, POMZP3, PON2, POP1, POP4, POP7,
POR, PORCN, PORCN-DT, POT1, POU2F1, POU2F2, POU3F1, POU4F1, POU6F1, PP2D1, PPA1, PPA2, PPAN, PPAN-P2RY11, PPARA, PPARG, PPAT, PPCDC, PPCS, PPDPF, PPEF1, PPFIA1, PPFIA3, PPFIBP2, PPHLN1,
PPIA, PPIAP64, PPIG, PPIH, PPIL3, PPIL4, PPIL6, PPIP5K2, PPM1A, PPM1B, PPM1D, PPM1E, PPM1G, PPM1H, PPM1J, PPM1L, PPM1N, PPOX, PPP1CA, PPP1CC, PPP1R10, PPP1R11, PPP1R12A, PPP1R12B, PPP1R12C,
PPP1R13L, PPP1R14A, PPP1R14B, PPP1R14B-AS1, PPP1R15B, PPP1R16A, PPP1R16B, PPP1R18, PPP1R1B, PPP1R2, PPP1R26, PPP1R27, PPP1R35, PPP1R35-AS1, PPP1R36, PPP1R37, PPP1R3D, PPP1R3E, PPP1R3F, PPP1R9B, PPP2CA, PPP2CB, PPP2R1A, PPP2R1B, PPP2R2A,
PPP2R2D, PPP2R3B, PPP2R3C, PPP2R5A, PPP2R5C, PPP2R5CP, PPP2R5D, PPP2R5E, PPP3CC, PPP3R1, PPP4R1, PPP4R2, PPP4R3A, PPP4R3B, PPP4R3B-DT, PPP4R4, PPP5C, PPP5D1P, PPP6R1, PPP6R2, PPP6R3, PPRC1, PPT1, PPT2, PPT2-EGFL8,
PQBP1, PRAF2, PRAMEF31P, PRC1, PRCD, PRCP, PRDM1, PRDM15, PRDM2, PRDM4, PRDM8, PRDX1, PRDX3, PRDX4, PRDX6, PRELID2, PRELID3A, PRELID3B, PREP, PREPL, PREX1, PRF1, PRICKLE1, PRICKLE3, PRIM1,
PRIM2, PRKAA1, PRKAB1, PRKAB1-AS1, PRKACB, PRKAG1, PRKAG2, PRKAR1A, PRKAR2B, PRKCD, PRKCE, PRKCH, PRKCQ, PRKCQ-AS1, PRKCZ, PRKD2, PRKD3, PRKD3-DT, PRKDC, PRKN, PRKRIP1, PRMT2, PRMT2IP, PRMT3, PRMT5,
PRMT5-DT, PRMT7, PRMT9, PROCA1, PROCR, PROK2, PROM1, PROP1, PRORP, PROS1, PROSER1, PROSER2, PROSER2-AS1, PROSER3, PRPF19, PRPF31, PRPF38A, PRPF38B, PRPF39, PRPF4, PRPF40B, PRPF6, PRPF8, PRPH, PRPSAP1,
PRR11, PRR12, PRR14L, PRR3, PRR35, PRR4, PRR5, PRR5-ARHGAP8, PRR5L, PRR7, PRRC1, PRRC2A, PRRC2B, PRRG2, PRRG4, PRRT1, PRRT4, PRRX2, PRSS16, PRSS22, PRSS27, PRSS30P, PRSS35, PRSS55, PRSS57,
PRXL2B, PRXL2C, PSAP, PSD3, PSD4, PSEN2, PSENEN, PSIP1, PSMA1, PSMA3, PSMA5, PSMA6, PSMB10, PSMB3, PSMB4, PSMB5, PSMB6, PSMB7, PSMB9, PSMC1, PSMC4, PSMC5, PSMC6, PSMD11, PSMD13,
PSMD14, PSMD14-DT, PSMD2, PSMD4, PSMD5, PSMD6, PSMD9, PSME1, PSME2, PSME3, PSME4, PSMF1, PSMG1, PSMG2, PSMG4, PSPC1, PSPH, PSRC1, PSTK, PSTPIP1, PSTPIP2, PTAR1, PTBP1, PTBP3, PTCD1,
PTCD2, PTCD3, PTDSS1, PTDSS2, PTEN, PTGDR2, PTGDS, PTGER4, PTGES2, PTGES2-DT, PTGES3, PTGES3L, PTGES3L-AARSD1, PTGR2, PTGS1, PTGS2, PTH1R, PTH2, PTH2R, PTK2, PTK2B, PTK6, PTOV1, PTOV1-AS1, PTP4A1,
PTP4A2, PTPA, PTPDC1, PTPMT1, PTPN11, PTPN12, PTPN13, PTPN18, PTPN2, PTPN22, PTPN23, PTPN23-DT, PTPN4, PTPN6, PTPN9, PTPRB, PTPRC, PTPRD, PTPRE, PTPRF, PTPRG, PTPRH, PTPRK, PTPRS, PTS,
PTTG1, PTTG1IP, PUDP, PUDPP3, PUF60, PUM1, PUM2, PUM3, PURB, PURG, PUS1, PUS10, PUS7, PUSL1, PVT1, PWP2, PWWP2A, PWWP3A, PXDN, PXK, PXMP2, PXMP4, PXN, PXN-AS1, PXYLP1,
PYCARD-AS1, PYCR1, PYCR3, PYGM, PYHIN1, PYROXD1, QARS1, QDPR, QKI, QPCTL, QRFP, QRICH1, QRSL1, QSOX1, QTGAL, QTMAN, QTRT1, R3HDM1, R3HDM2, R3HDM2-DT, RAB10, RAB11A, RAB11B, RAB11B-AS1, RAB11FIP1,
RAB11FIP2, RAB11FIP3, RAB11FIP4, RAB12, RAB13, RAB17, RAB18, RAB1B, RAB21, RAB22A, RAB25, RAB26, RAB28, RAB29, RAB2A, RAB30, RAB33A, RAB35, RAB35-AS1, RAB37, RAB39A, RAB3C, RAB3D, RAB3GAP2, RAB3IL1,
RAB3IP, RAB3IP-DT, RAB40B, RAB4A, RAB4A-AS1, RAB4B, RAB5A, RAB5B, RAB5IF, RAB6C, RAB7A, RAB8A, RAB8B, RABAC1, RABEP1, RABEP2, RABGAP1, RABGAP1L, RABGAP1L-AS1, RABGAP1L-DT, RABGEF1, RABGGTA, RABGGTB, RABL2B, RABL6,
RAC2, RAC3, RACK1, RACK1P3, RAD1, RAD17, RAD18, RAD21, RAD21L1, RAD23B, RAD50, RAD51B, RAD51C, RAD52, RAD54L, RAD54L2, RAD9A, RAD9B, RADIL, RAE1, RAF1, RAG1, RAI1, RALA, RALBP1,
RALGAPA1, RALGAPA2, RALGDS, RALGPS1, RAMP2, RAMP2-AS1, RAN, RANBP1, RANBP10, RANBP2, RANBP3, RANBP3-DT, RANGAP1, RAP1GAP, RAP1GAP2, RAP1GAP2-AS1, RAP1GDS1, RAPGEF4, RAPGEFL1, RARA, RARG, RARS2, RASA1, RASA2, RASAL1,
RASAL2, RASAL2-AS1, RASD1, RASGEF1B, RASGEF1C, RASGRF1, RASGRF1-AS1, RASGRP2, RASGRP3, RASGRP4, RASIP1, RASL10A, RASL10B, RASL11A, RASSF1, RASSF1-AS1, RASSF3, RASSF3-AS1, RASSF5, RASSF6, RASSF7, RASSF8, RASSF8-AS1, RAVER1, RBAK,
RBAK-RBAKDN, RBBP4, RBBP5, RBBP6, RBBP8, RBBP9, RBCK1, RBFA, RBFOX2, RBFOX3, RBIS, RBISP4, RBKS, RBL1, RBL2, RBM12, RBM14, RBM15, RBM15B, RBM18, RBM20, RBM22, RBM23, RBM24, RBM28
